# MP_INCREASED_SUSCEPTIBILITY_TO_PARASITIC_INFECTION

Organism: Mus musculus
Source: MSigDB 2026.2.Mm, Mammalian Phenotype Ontology

greater likelihood that an organism will develop ill effects from a parasitic infection or from components of or toxins produced by parasites

Members (98):
Dusp4, Il12b, Slamf1, Tnfrsf1b, Tnfrsf1a, Ciita, Rgs16, Tbx21, Tyk2, Tnf, Bcl3, Pdcd1lg2, Batf2, Irgm2, Cd44, Il13, Tpsb2, Mgl2, Il12a, Nfatc2ip, Otc, Selenop, Ccl2, Hmox1, Igtp,
Klra8, Nos2, Lta, Ccr1, Lyst, H2-Ab1, Gbp2, Mcpt1, Ltb, Mcpt8, Il5ra, Itk, Mbl1, Il15, Lepr, Zbtb46, Stat6, Iigp1, Flt3l, Ptafr, Muc5ac, Il6, Map3k14, Nfkb2, Itgb7,
Cst7, Gnai2, Apoe, Il9, Pou2af1, Mif, Igha, Il6st, Nkg7, Cd24a, Il3, Kit, Fcer1g, Sh2d1a, Il18, Ier3, Pigr, Il27ra, Itpkb, Plau, Il4ra, Sdc1, Csf2, Ighm, Ebi3,
Ifng, Il17rb, Lgals3, Il5, Jchain, Il4, Irgm1, Fas, Il31ra, Il33, Il27, Il10ra, Cd4, Il25, Prf1, Aqp4, Txk, Il10, Ifi47, Cxcr2, Ahnak, Ctnnb1, Ifngr1

Exact source: MP:0005027
